# PMC2751999__F6

Organism: Homo sapiens
Source: Harmonizome dataset PFOCR Pathway Figure Associations 2023
Set type: pathway

LPA effect and signal transduction pathway (Pathway Figure Optical Character Recognition, )

Genes (13):
- GIP (gastric inhibitory polypeptide)
- LPA (lipoprotein(a))
- LPP (LIM domain containing preferred translocation partner in lipoma)
- MAG (myelin associated glycoprotein)
- MAPK14 (mitogen-activated protein kinase 14)
- MTOR (mechanistic target of rapamycin kinase)
- MYC (MYC proto-oncogene, bHLH transcription factor)
- RAF1 (Raf-1 proto-oncogene, serine/threonine kinase)
- RHO (rhodopsin)
- RHOB (ras homolog family member B)
- STAT1 (signal transducer and activator of transcription 1)
- TSC1 (TSC complex subunit 1)
- TSC2 (TSC complex subunit 2)

Study: PMC2751999
Link: https://pfocr.wikipathways.org/figures/PMC2751999__F6.html
